embryonic/larval midgut (part 3 of 6)
Drosophila melanogaster, Alliance of Genome Resources curated wild-type expression

Middle part of the embryonic/larval alimentary canal. The midgut runs from the proventriculus to its posterior end, where it meets the hindgut, immediately anterior to the insertion of the Malpighian tubules. In the larva, there are the 4 gastric caeca at the anterior end.

Identifier: FBbt:00001882
Synonyms: larval midgut; midintestine
Parent terms: is a midgut; part of embryonic/larval gut
Child terms with annotated genes: midgut imaginal island (12); embryonic/larval anterior midgut (104); embryonic/larval middle midgut (81); embryonic/larval posterior midgut (91); embryonic/larval midgut cell (161); gastric caecum (214); larval midgut epithelium (128); larval anterior-middle midgut junction (1)

Genes expressed here, continued:
- CG13126: (embryonic stage 13, RNA in situ); (embryonic stage 14, RNA in situ); 2 more
- maf-S: (embryonic stage 13, RNA in situ); (embryonic stage 14, RNA in situ); 2 more
- Sec61beta (Sec61 beta subunit): (embryonic stage 14, RNA in situ); (embryonic stage 15, RNA in situ); 2 more
- l(2)SH0834: (embryonic stage 15, RNA in situ); (embryonic stage 14, RNA in situ); 2 more
- Nle: (embryonic stage 15, RNA in situ); (embryonic stage 16, RNA in situ); 2 more
- ox: (embryonic stage 13, RNA in situ) PMID:11102369; (embryonic stage 17, RNA in situ) PMID:11102369; 3 more
- Mkk4: (embryonic stage 15, RNA in situ); (embryonic stage 13, RNA in situ); 2 more
- hoka: (embryonic stage 13, RNA in situ); (embryonic stage 16, RNA in situ); 2 more
- Dp1: (embryonic stage 16, RNA in situ); (embryonic stage 13, RNA in situ); 2 more
- Egfr: (embryonic stage 16, RNA in situ) PMID:1674921; (embryonic stage 15, RNA in situ) PMID:1674921
- nrv3: (larval stage, transcript expression) PMID:27250760
- Sem1: (embryonic stage 16, RNA in situ); (embryonic stage 15, RNA in situ); 2 more
- ATPsynC: (embryonic stage 13, RNA in situ); (embryonic stage 15, RNA in situ); 2 more
- Mic26-27: (embryonic stage 16, RNA in situ); (embryonic stage 13, RNA in situ); 2 more
- CG7227: (embryonic stage 15, RNA in situ); (third instar - cleared gut stage, RNA in situ) PMID:21948708; 3 more
- GstT3: (embryonic stage 13, RNA in situ); (embryonic stage 15, RNA in situ); 2 more
- Stat92E: (embryonic stage 16, RNA in situ); (embryonic stage 14, RNA in situ); 2 more
- PDCD-5: (embryonic stage 15, RNA in situ); (embryonic stage 14, RNA in situ); 2 more
- mask: (embryonic stage 16, RNA in situ); (embryonic stage 13, RNA in situ); 2 more
- Seipin: (larval stage, RT-PCR) PMID:21533227
- ND-24 (NADH dehydrogenase (ubiquinone) 24 kDa subunit): (embryonic stage 14, RNA in situ); (embryonic stage 16, RNA in situ); 2 more
- CG8289: (embryonic stage 15, RNA in situ); (embryonic stage 14, RNA in situ); 2 more
- nec (necrotic): (larval stage, RNA in situ) PMID:19557185
- Tsp96F: (embryonic stage 15, RNA in situ); (embryonic stage 13, RNA in situ); 2 more
- sphe (spheroide): (embryonic stage 14, RNA in situ); (embryonic stage 15, RNA in situ); 2 more
- Kdsr: (embryonic stage 14, RNA in situ); (embryonic stage 16, RNA in situ); 2 more
- dmGlut: (embryonic stage, in situ reporter); (embryonic stage 17, RNA in situ) PMID:18255354
- CG32369: (embryonic stage 13, RNA in situ); (embryonic stage 16, RNA in situ); 2 more
- Acsx4: (embryonic stage 15, RNA in situ); (embryonic stage 13, RNA in situ); 2 more
- rols: (embryonic stage 15, RNA in situ); (embryonic stage 14, RNA in situ); 2 more
- MtnD: (larval stage, in situ reporter) PMID:21870250
- Hmbs: (wandering third instar larval stage, in situ reporter)
- Cbp53E: (embryonic stage 13, RNA in situ); (embryonic stage 16, RNA in situ); 2 more
- Vinc: (embryonic stage 14, RNA in situ); (embryonic stage 15, RNA in situ); 2 more
- Srp68: (embryonic stage 15, RNA in situ); (embryonic stage 13, RNA in situ); 2 more
- Psa: (embryonic stage 14, RNA in situ); (embryonic stage 13, RNA in situ); 2 more
- Rift: (embryonic stage 14, RNA in situ); (embryonic stage 13, RNA in situ); 2 more
- Pgant9: (wandering third instar larval stage, RT-PCR) PMID:30158631
- Sec13: (embryonic stage 15, RNA in situ); (embryonic stage 14, RNA in situ); 2 more
- porin: (embryonic stage 15, RNA in situ); (embryonic stage 16, RNA in situ); 2 more
- tou: (embryonic stage 14, RNA in situ); (embryonic stage 13, RNA in situ); 2 more
- Irp-1A: (embryonic stage 14, RNA in situ); (embryonic stage 16, RNA in situ); 2 more
- CG10863: (embryonic stage 14, RNA in situ); (embryonic stage 15, RNA in situ); 2 more
- Lgr3: (wandering third instar larval stage, RT-PCR) PMID:25064813
- CG32687: (embryonic stage 15, RNA in situ); (embryonic stage 14, RNA in situ); 2 more
- fok: (embryonic stage 15, RNA in situ); (embryonic stage 14, RNA in situ); 2 more
- Nap1: (embryonic stage 16, RNA in situ); (embryonic stage 14, RNA in situ); 2 more
- CG34179: (embryonic stage 16, RNA in situ); (embryonic stage 15, RNA in situ); 2 more
- UQCR-C2: (embryonic stage 15, RNA in situ); (embryonic stage 14, RNA in situ); 2 more
- CG7506: (embryonic stage 16, RNA in situ); (embryonic stage 14, RNA in situ); 2 more
- mesh: (embryonic stage 16, immunohistochemistry) PMID:22854041; (embryonic stage 13, RNA in situ); 3 more
- Rpt5 (Regulatory particle triple-A ATPase 5): (embryonic stage 14, RNA in situ); (embryonic stage 16, RNA in situ); 2 more
- snRNP-U1-C (small ribonucleoprotein particle U1 subunit C): (embryonic stage 15, RNA in situ); (embryonic stage 13, RNA in situ); 2 more
- Pka-R1: (embryonic stage 16, RNA in situ); (embryonic stage 14, RNA in situ); 2 more
- CG13185: (embryonic stage 13, RNA in situ); (embryonic stage 14, RNA in situ); 2 more
- PpD3: (embryonic stage 14, RNA in situ); (embryonic stage 16, RNA in situ); 2 more
- CG7006 (uncharacterized protein): (embryonic stage 15, RNA in situ); (embryonic stage 13, RNA in situ); 2 more
- SC35 (SR family splicing factor SC35): (embryonic stage 16, RNA in situ); (embryonic stage 13, RNA in situ); 2 more
- Unc-115a: (embryonic stage 13, RNA in situ); (embryonic stage 15, RNA in situ); 2 more
- Cyp6d5 (Cytochrome P450 6d5): (embryonic stage 13, RNA in situ) PMID:19289821; (embryonic stage 15, RNA in situ) PMID:19289821; 3 more
- Ugt303B3: (embryonic stage 14, RNA in situ); (embryonic stage 15, RNA in situ); 2 more
- Drice: (embryonic stage 14, RNA in situ); (embryonic stage 16, RNA in situ); 2 more
- Prosalpha6: (embryonic stage 15, RNA in situ); (embryonic stage 16, RNA in situ); 2 more
- l(2)09851: (embryonic stage 13, RNA in situ); (embryonic stage 15, RNA in situ); 2 more
- Got1: (embryonic stage 13, RNA in situ); (embryonic stage 15, RNA in situ); 2 more
- betaTub85D: (embryonic stage 13, RNA in situ); (embryonic stage 16, RNA in situ); 2 more
- MFS14: (embryonic stage 15, RNA in situ) PMID:18255354; (embryonic stage 15, RNA in situ); 5 more
- Cpr: (embryonic stage 16, RNA in situ); (embryonic stage 15, RNA in situ); 2 more
- D2hgdh: (embryonic stage 15, RNA in situ); (embryonic stage 14, RNA in situ); 2 more
- path: (embryonic stage 16, RNA in situ); (embryonic stage 14, RNA in situ); 2 more
- l(1)G0004: (embryonic stage 15, RNA in situ); (embryonic stage 14, RNA in situ); 2 more
- vtd (verthandi): (embryonic stage 11, northern) PMID:10854781; (embryonic stage 14, RNA in situ); 6 more
- SelR: (embryonic stage 16, RNA in situ); (embryonic stage 15, RNA in situ); 2 more
- boly (borrelly): (embryonic stage 15, RNA in situ); (embryonic stage 14, RNA in situ); 2 more
- Rtnl1: (embryonic stage 14, RNA in situ); (embryonic stage 13, RNA in situ); 2 more
- kek5: (embryonic stage 13, RNA in situ); (embryonic stage 14, RNA in situ); 2 more
- glo: (embryonic stage 15, RNA in situ); (embryonic stage 13, RNA in situ); 2 more
- P32: (embryonic stage 15, RNA in situ); (embryonic stage 14, RNA in situ); 2 more
- CG2656: (embryonic stage 16, RNA in situ); (embryonic stage 14, RNA in situ); 2 more
- cyp33: (embryonic stage 14, RNA in situ); (embryonic stage 15, RNA in situ); 2 more
- CG12895: (embryonic stage 13, RNA in situ); (embryonic stage 15, RNA in situ); 2 more
- ND-23: (embryonic stage 13, RNA in situ); (embryonic stage 16, RNA in situ); 2 more
- CG9143: (embryonic stage 14, RNA in situ); (embryonic stage 16, RNA in situ); 2 more
- pont: (embryonic stage 13, RNA in situ); (embryonic stage 16, RNA in situ); 2 more
- Trl: (embryonic stage 16, RNA in situ); (embryonic stage 15, RNA in situ); 2 more
- Spec2: (embryonic stage 14, RNA in situ); (embryonic stage 15, RNA in situ); 2 more
- Atf3: (wandering third instar larval stage, in situ reporter) PMID:22851689
- Rga: (embryonic stage 15, RNA in situ); (embryonic stage 14, RNA in situ); 2 more
- mor: (embryonic stage 10, immunohistochemistry) PMID:9891050; (embryonic stage 17, immunohistochemistry) PMID:9891050; 20 more
- btl: (third instar larval stage, immunohistochemistry) PMID:10705444
- stau: (embryonic stage 16, RNA in situ); (embryonic stage 13, RNA in situ); 2 more
- CG7987: (embryonic stage 16, RNA in situ); (embryonic stage 15, RNA in situ); 2 more
- exex: (embryonic stage 15, RNA in situ); (embryonic stage 13, RNA in situ); 2 more
- dve (defective proventriculus): (embryonic stage 13, northern) PMID:10349623; (embryonic stage 17, northern) PMID:10349623; 4 more
- kis: (embryonic stage, in situ reporter)
- CG31643: (embryonic stage 16, RNA in situ); (embryonic stage 15, RNA in situ); 2 more
- Hmt-1: (embryonic stage 14, RNA in situ); (embryonic stage 15, RNA in situ); 2 more
- drl: (embryonic stage 13, RNA in situ); (embryonic stage 14, RNA in situ); 2 more
- Src64B (Src oncogene at 64B): (embryonic stage 16, RNA in situ); (embryonic stage 15, RNA in situ); 2 more
- CG12288: (embryonic stage 15, RNA in situ); (embryonic stage 14, RNA in situ); 2 more
- Caf1-55: (embryonic stage 13, RNA in situ); (embryonic stage 16, RNA in situ); 2 more
- Sps1: (embryonic stage 13, RNA in situ) PMID:9398525; (embryonic stage 17, RNA in situ) PMID:9398525; 3 more
- Past1 (Putative Achaete Scute Target 1): (embryonic stage 15, RNA in situ); (embryonic stage 16, RNA in situ); 2 more
- La (La autoantigen-like): (embryonic stage 16, RNA in situ); (embryonic stage 14, RNA in situ); 2 more
- CG15715: (embryonic stage 16, RNA in situ); (embryonic stage 13, RNA in situ); 2 more
- FoxK: (embryonic stage 15, immunohistochemistry) PMID:19075113; (embryonic stage 16, RNA in situ) PMID:19075113; 5 more
- CG11134: (embryonic stage 13, RNA in situ); (embryonic stage 15, RNA in situ); 2 more
- Coq2: (embryonic stage 15, RNA in situ); (embryonic stage 14, RNA in situ); 2 more
- CG42724: (embryonic stage 13, RNA in situ); (embryonic stage 16, RNA in situ); 2 more
- CG3829: (third instar - uncleared gut stage, RNA in situ) PMID:21948708; (third instar - partially cleared gut stage, RNA in situ) PMID:21948708; 1 more
- ZnT41F: (embryonic stage 15, RNA in situ); (embryonic stage 13, RNA in situ); 2 more
- CG32857: (embryonic stage 15, RNA in situ); (embryonic stage 16, RNA in situ); 2 more
- CG8319: (embryonic stage 14, RNA in situ); (embryonic stage 13, RNA in situ); 2 more
- SrpRalpha: (embryonic stage 16, RNA in situ); (embryonic stage 14, RNA in situ); 2 more
- Eip93F: (embryonic stage 17, immunohistochemistry) PMID:22308414
- Ret: (embryonic stage 17, RNA in situ) PMID:26053861
- CG31098: (embryonic stage 16, RNA in situ); (embryonic stage 13, RNA in situ); 2 more
- Usp5: (embryonic stage 15, RNA in situ); (embryonic stage 13, RNA in situ); 2 more
- HPS4: (embryonic stage 14, RNA in situ); (embryonic stage 15, RNA in situ); 2 more
- Moe: (embryonic stage 14, RNA in situ); (embryonic stage 15, RNA in situ); 2 more
- mRpL55: (embryonic stage 14, RNA in situ); (embryonic stage 16, RNA in situ); 2 more
- AlaRS: (embryonic stage 16, RNA in situ); (embryonic stage 13, RNA in situ); 2 more
- MME1: (embryonic stage 14, RNA in situ); (embryonic stage 13, RNA in situ); 2 more
- Trap1: (embryonic stage 15, RNA in situ) PMID:10960787; (embryonic stage 16, RNA in situ) PMID:10960787; 1 more
- InR: (embryonic stage 16, RNA in situ) PMID:17462750
- CG8560: (embryonic stage 15, RNA in situ); (embryonic stage 14, RNA in situ); 2 more
- Dip-C: (embryonic stage 14, RNA in situ); (embryonic stage 13, RNA in situ); 2 more
- CG14483: (embryonic stage 14, RNA in situ); (embryonic stage 16, RNA in situ); 2 more
- Acox57D-d: (embryonic stage 13, RNA in situ); (embryonic stage 15, RNA in situ); 2 more
- trx: (wandering third instar larval stage, in situ reporter); (third instar larval stage, immunohistochemistry) PMID:7958911
- Hacl: (embryonic stage 15, RNA in situ); (embryonic stage 13, RNA in situ); 2 more
- Nep1: (embryonic stage 14, RNA in situ); (embryonic stage 15, RNA in situ); 2 more
- Ide: (third instar larval stage, in situ reporter) PMID:24430872
- CG3663: (embryonic stage 13, RNA in situ); (embryonic stage 14, RNA in situ); 2 more
- COX7B: (embryonic stage 16, RNA in situ); (embryonic stage 15, RNA in situ); 2 more
- scb: (embryonic stage 15, RNA in situ) PMID:9409675; (embryonic stage 14, RNA in situ) PMID:9409675; 3 more
- Sas10: (embryonic stage 13, RNA in situ); (embryonic stage 16, RNA in situ); 2 more
- CG1246: (embryonic stage 15, RNA in situ); (embryonic stage 16, RNA in situ); 2 more
- CG9119 (uncharacterized protein): (embryonic stage 16, RNA in situ); (embryonic stage 13, RNA in situ); 2 more
- mthl5: (embryonic stage 14, RNA in situ); (embryonic stage 13, RNA in situ); 2 more
- CG5541: (embryonic stage 14, RNA in situ); (embryonic stage 13, RNA in situ); 2 more
- raw: (embryonic stage, in situ reporter) PMID:10518507; (embryonic stage 16, northern) PMID:10518507; 4 more
- Ugt36D1: (embryonic stage 16, RNA in situ); (embryonic stage 15, RNA in situ); 2 more
- CG4679: (embryonic stage 16, RNA in situ); (embryonic stage 14, RNA in situ); 2 more
- Tom20: (embryonic stage 13, RNA in situ); (embryonic stage 14, RNA in situ); 2 more
- zuc: (embryonic stage 16, RNA in situ); (embryonic stage 15, RNA in situ); 2 more
- SdhA: (embryonic stage 13, RNA in situ); (embryonic stage 14, RNA in situ); 2 more
- CG3732: (embryonic stage 13, RNA in situ); (embryonic stage 16, RNA in situ); 2 more
- Mlf: (embryonic stage 15, RNA in situ); (embryonic stage 16, RNA in situ); 2 more
- Nup93-2 (Nucleoporin 93kD-2): (embryonic stage 14, RNA in situ); (embryonic stage 15, RNA in situ); 2 more
- CG12926 (uncharacterized protein): (embryonic stage 13, RNA in situ); (embryonic stage 16, RNA in situ); 2 more
- CG7536: (embryonic stage 14, RNA in situ); (embryonic stage 13, RNA in situ); 2 more
- Mms19: (embryonic stage 13, RNA in situ); (embryonic stage 14, RNA in situ); 2 more
- CG14618: (embryonic stage 14, RNA in situ); (embryonic stage 13, RNA in situ); 2 more
- CG32409: (embryonic stage 16, RNA in situ); (embryonic stage 14, RNA in situ); 2 more
- kcc: (embryonic stage 15, RNA in situ); (embryonic stage 13, RNA in situ); 3 more
- Eglp4: (embryonic stage 16, RNA in situ); (larval stage, transcript expression) PMID:27250760; 3 more
- Daao2: (embryonic stage 14, RNA in situ); (embryonic stage 13, RNA in situ); 2 more
- SF2: (embryonic stage 15, RNA in situ); (embryonic stage 14, RNA in situ); 2 more
- AdipoR: (embryonic stage 15, RNA in situ); (embryonic stage 13, RNA in situ); 2 more
- beat-IIIc: (embryonic stage 13, RNA in situ); (embryonic stage 15, RNA in situ); 2 more
- chif: (embryonic stage 15, RNA in situ); (embryonic stage 13, RNA in situ); 2 more
- Uck: (embryonic stage 16, RNA in situ); (embryonic stage 15, RNA in situ); 2 more
- Fdx2: (embryonic stage 15, RNA in situ); (embryonic stage 13, RNA in situ); 2 more
- Cchl: (embryonic stage 16, RNA in situ); (embryonic stage 15, RNA in situ); 2 more
- mew: (embryonic stage 14, RNA in situ); (embryonic stage 13, RNA in situ); 2 more
- cher (cheerio): (embryonic stage 14, RNA in situ); (embryonic stage 13, RNA in situ); 2 more
- CG8230: (embryonic stage 16, RNA in situ); (embryonic stage 14, RNA in situ); 2 more
- Wdr33: (embryonic stage 15, RNA in situ); (embryonic stage 16, RNA in situ); 2 more
- Coq6: (embryonic stage 14, RNA in situ); (embryonic stage 13, RNA in situ); 2 more
- Vha68-3: (embryonic stage 13, RNA in situ); (embryonic stage 15, RNA in situ); 2 more
- Polr1E: (embryonic stage 14, RNA in situ); (embryonic stage 16, RNA in situ); 2 more
- CG30269: (embryonic stage 13, RNA in situ); (embryonic stage 16, RNA in situ); 2 more
- CG10747: (embryonic stage 14, RNA in situ); (embryonic stage 13, RNA in situ); 2 more
- glob1: (third instar larval stage, RNA in situ) PMID:26426154; (third instar larval stage, immunohistochemistry) PMID:26426154
- Taf3: (embryonic stage 15, RNA in situ); (embryonic stage 13, RNA in situ); 2 more
- CG3224: (embryonic stage 15, RNA in situ); (embryonic stage 16, RNA in situ); 2 more
- CG4968: (embryonic stage 14, RNA in situ); (embryonic stage 15, RNA in situ); 2 more
- CG11151: (embryonic stage 14, RNA in situ); (embryonic stage 16, RNA in situ); 2 more
- CG17834 (uncharacterized protein): (embryonic stage 13, RNA in situ); (embryonic stage 15, RNA in situ); 2 more
- Cyp4d8: (third instar larval stage, RNA in situ) PMID:19289821
- Thor: (larval stage, in situ reporter) PMID:8725239
- a6: (embryonic stage 14, RNA in situ); (embryonic stage 15, RNA in situ); 2 more
- otk: (embryonic stage 13, immunohistochemistry) PMID:1371458
- Cdc6: (embryonic stage 13, RNA in situ); (embryonic stage 16, RNA in situ); 2 more
- r-l: (embryonic stage 13, RNA in situ); (embryonic stage 15, RNA in situ); 2 more
- cg: (embryonic stage 14, RNA in situ); (embryonic stage 15, RNA in situ); 2 more
- Art8 (Arginine methyltransferase 8): (embryonic stage 15, RNA in situ); (embryonic stage 13, RNA in situ); 2 more
- CG8545: (embryonic stage 13, RNA in situ); (embryonic stage 14, RNA in situ); 2 more
- EcR (Ecdysone receptor): (prepupal stage, protein expression) PMID:8324824
- Dld: (embryonic stage 13, RNA in situ); (embryonic stage 16, RNA in situ); 2 more
- CAH7: (larval stage, transcript expression) PMID:27250760
- Dhx15: (embryonic stage 13, RNA in situ); (embryonic stage 14, RNA in situ); 2 more
- slou (slouch): (embryonic stage, immunohistochemistry) PMID:1980118
- Tsp42Eb: (embryonic stage 15, RNA in situ); (embryonic stage 14, RNA in situ); 2 more
- zip (zipper): (embryonic stage 16, RNA in situ); (embryonic stage 14, RNA in situ); 3 more
- Coq3: (embryonic stage 15, RNA in situ); (embryonic stage 16, RNA in situ); 2 more
- crol: (embryonic stage 16, RNA in situ); (embryonic stage 15, RNA in situ); 2 more
- ND-B14.5B: (embryonic stage 16, RNA in situ); (embryonic stage 15, RNA in situ); 2 more
- CG4627: (embryonic stage 15, RNA in situ); (embryonic stage 14, RNA in situ); 2 more
- Vha100-4: (larval stage, transcript expression) PMID:27250760; (embryonic stage 14, RNA in situ); 3 more
- CG11537: (embryonic stage 14, RNA in situ); (embryonic stage 13, RNA in situ); 2 more
- GstD8: (embryonic stage 15, RNA in situ); (embryonic stage 16, RNA in situ); 2 more
- eEF1gamma: (embryonic stage 14, immunohistochemistry) PMID:19841092; (embryonic stage 12, RNA in situ) PMID:19841092; 4 more
- mrn: (embryonic stage 16, RNA in situ) PMID:17986012; (embryonic stage 15, RNA in situ) PMID:17986012; 1 more
- CG5885 (uncharacterized protein): (embryonic stage 15, RNA in situ); (embryonic stage 13, RNA in situ); 2 more
- CG12730: (embryonic stage 13, RNA in situ); (embryonic stage 14, RNA in situ); 2 more
- Sply: (embryonic stage 13, RNA in situ); (embryonic stage 16, RNA in situ); 3 more
- CG13284: (embryonic stage 13, RNA in situ); (embryonic stage 16, RNA in situ); 2 more
- Hsp83 (Heat shock protein 83): (embryonic stage 15, RNA in situ); (embryonic stage 14, RNA in situ); 2 more
- ScsbetaG: (embryonic stage 16, RNA in situ); (embryonic stage 14, RNA in situ); 2 more
- CG31463: (embryonic stage 15, RNA in situ); (embryonic stage 13, RNA in situ); 2 more
- eIF2Bdelta (eukaryotic translation initiation factor 2B subunit delta): (embryonic stage 16, RNA in situ); (embryonic stage 15, RNA in situ); 2 more
- SdhB: (embryonic stage 15, RNA in situ); (embryonic stage 13, RNA in situ); 2 more
- MICAL-like: (embryonic stage 15, RNA in situ); (embryonic stage 13, RNA in situ); 2 more
- how: (embryonic stage, in situ reporter) PMID:28305845
- mRpL22: (embryonic stage 15, RNA in situ); (embryonic stage 14, RNA in situ); 2 more
- Nipsnap: (embryonic stage 15, RNA in situ); (embryonic stage 14, RNA in situ); 2 more
- cnc: (embryonic stage 16, RNA in situ); (embryonic stage 15, RNA in situ); 2 more
- Hsf (Heat shock factor): (embryonic stage 15, RNA in situ); (embryonic stage 14, RNA in situ); 2 more
- Ctr1B: (embryonic stage 13, RNA in situ); (embryonic stage 16, RNA in situ); 2 more
- Prx4: (embryonic stage 14, RNA in situ); (embryonic stage 15, RNA in situ); 2 more
- Vha44: (embryonic stage 15, RNA in situ); (embryonic stage 13, RNA in situ); 2 more
- ThrRS: (embryonic stage 13, RNA in situ); (embryonic stage 16, RNA in situ); 2 more
- Sodh2 (Sorbitol dehydrogenase 2): (embryonic stage 16, RNA in situ); (embryonic stage 13, RNA in situ); 2 more
- Cyp6t1: (embryonic stage 15, RNA in situ); (embryonic stage 14, RNA in situ); 2 more
- CG13005 (uncharacterized protein): (embryonic stage 13, RNA in situ); (embryonic stage 14, RNA in situ); 2 more
- Taldo: (embryonic stage 16, RNA in situ); (embryonic stage 14, RNA in situ); 2 more
- amon (amontillado): (embryonic stage 13, RNA in situ); (embryonic stage 14, RNA in situ); 3 more
- CG13551 (uncharacterized protein): (embryonic stage 14, RNA in situ); (embryonic stage 15, RNA in situ); 2 more
- CG31741: (third instar - uncleared gut stage, RNA in situ) PMID:21948708
- mRpL24: (embryonic stage 14, RNA in situ); (embryonic stage 13, RNA in situ); 2 more
- Sdr: (third instar larval stage, RT-PCR) PMID:23307869
- Nmd3: (embryonic stage 15, RNA in situ); (embryonic stage 13, RNA in situ); 2 more
- CG4882: (embryonic stage 14, RNA in situ); (embryonic stage 16, RNA in situ); 2 more
- Arpc2: (embryonic stage 15, RNA in situ); (embryonic stage 13, RNA in situ); 2 more
- GCS2alpha: (embryonic stage 13, RNA in situ); (embryonic stage 16, RNA in situ); 2 more
- CG7071: (embryonic stage 16, RNA in situ); (embryonic stage 13, RNA in situ); 2 more
- Rel: (embryonic stage 15, RNA in situ); (embryonic stage 14, RNA in situ); 2 more
- Dbp21E2 (DEAD box protein 21E2): (embryonic stage 14, RNA in situ); (embryonic stage 13, RNA in situ); 2 more
- CG31100 (uncharacterized protein): (embryonic stage 13, RNA in situ); (embryonic stage 14, RNA in situ); 2 more
- mys: (embryonic stage, protein expression) PMID:1427041
- Sod1: (embryonic stage 13, RNA in situ); (embryonic stage 14, RNA in situ); 2 more
- Lamp1: (wandering third instar larval stage, in situ reporter)
- CG13252: (embryonic stage 14, RNA in situ); (embryonic stage 16, RNA in situ); 2 more
- CG17780: (embryonic stage 15, RNA in situ); (embryonic stage 13, RNA in situ); 2 more
- indra: (embryonic stage 13, RNA in situ); (embryonic stage 15, RNA in situ); 2 more
- CG4069: (embryonic stage 16, RNA in situ); (embryonic stage 13, RNA in situ); 2 more
- CG12746 (uncharacterized protein): (embryonic stage 14, RNA in situ); (embryonic stage 15, RNA in situ); 2 more
- RnpS1: (embryonic stage 15, RNA in situ); (embryonic stage 14, RNA in situ); 2 more
- LanB1 (LanB1): (embryonic stage, protein expression) PMID:1425586
- lbm: (embryonic stage 15, RNA in situ); (embryonic stage 13, RNA in situ); 2 more
- CG6094: (embryonic stage 14, RNA in situ); (embryonic stage 13, RNA in situ); 2 more
- CG4045: (embryonic stage 15, RNA in situ); (embryonic stage 13, RNA in situ); 2 more
- nero: (embryonic stage 16, RNA in situ); (embryonic stage 14, RNA in situ); 2 more
- yuri: (embryonic stage 15, RNA in situ); (embryonic stage 14, RNA in situ); 2 more
- Cat: (embryonic stage 16, RNA in situ); (embryonic stage 15, RNA in situ); 2 more
- NLaz: (embryonic stage 13, RNA in situ); (embryonic stage 15, RNA in situ); 2 more
- lncRNA:CR32194: (embryonic stage 14, RNA in situ); (embryonic stage 16, RNA in situ); 2 more
- scat: (embryonic stage 14, RNA in situ); (embryonic stage 16, RNA in situ); 2 more
- CG16749: (embryonic stage 15, RNA in situ); (embryonic stage 13, RNA in situ); 2 more
- Pdss2: (embryonic stage 16, RNA in situ); (embryonic stage 14, RNA in situ); 2 more
- for: (embryonic stage 16, RNA in situ); (embryonic stage 13, RNA in situ); 2 more
- Tapdelta: (embryonic stage 13, RNA in situ); (embryonic stage 16, RNA in situ); 2 more
- Polr1B (RNA polymerase I subunit B): (embryonic stage 16, RNA in situ); (embryonic stage 14, RNA in situ); 2 more
- cad: (embryonic stage 14, RNA in situ); (embryonic stage 17, RNA in situ) PMID:3014511; 3 more
- CG17781: (embryonic stage 16, RNA in situ); (embryonic stage 15, RNA in situ); 2 more
- CG8149: (embryonic stage 13, RNA in situ); (embryonic stage 15, RNA in situ); 2 more
- Smyd5: (embryonic stage 16, RNA in situ); (embryonic stage 13, RNA in situ); 2 more
- CG33158: (embryonic stage 14, RNA in situ); (embryonic stage 13, RNA in situ); 2 more
- ase: (embryonic stage 14, immunohistochemistry) PMID:8565817; (embryonic stage 16, RNA in situ) PMID:8565817; 19 more
- insc: (embryonic stage 15, immunohistochemistry) PMID:8626022; (embryonic stage 14, northern) PMID:8626022; 7 more
- Damm: (third instar larval stage, RNA in situ) PMID:11337486
- CG1927: (embryonic stage 16, RNA in situ); (embryonic stage 14, RNA in situ); 2 more
- nrv1: (embryonic stage 14, RNA in situ); (embryonic stage 13, RNA in situ); 3 more
- mRpL17 (mitochondrial ribosomal protein L17): (embryonic stage 13, RNA in situ); (embryonic stage 15, RNA in situ); 2 more
- GstO2: (embryonic stage 14, RNA in situ); (embryonic stage 16, RNA in situ); 2 more
- Cpr47Ee: (embryonic stage 13, RNA in situ); (embryonic stage 14, RNA in situ); 2 more
- Slh: (embryonic stage 15, RNA in situ) PMID:8675012; (embryonic stage 15, RNA in situ); 6 more
- CG30491: (embryonic stage 14, RNA in situ); (embryonic stage 13, RNA in situ); 2 more
- boi: (embryonic stage 15, RNA in situ); (embryonic stage 13, RNA in situ); 2 more
- ps: (embryonic stage 14, RNA in situ); (embryonic stage 13, RNA in situ); 2 more
- mRpS9: (embryonic stage 16, RNA in situ); (embryonic stage 13, RNA in situ); 2 more
- Vha100-5: (larval stage, transcript expression) PMID:27250760
- CG15717: (embryonic stage 16, RNA in situ); (embryonic stage 13, RNA in situ); 2 more
- kay (kayak): (embryonic stage 16, RNA in situ); (embryonic stage 13, RNA in situ); 3 more
- san: (embryonic stage 13, RNA in situ); (embryonic stage 16, RNA in situ); 2 more
- mRpS5: (embryonic stage 16, RNA in situ); (embryonic stage 14, RNA in situ); 2 more
- pxb (pxb): (embryonic stage 16, RNA in situ); (embryonic stage 13, RNA in situ); 2 more
- scramb2: (embryonic stage 15, RNA in situ); (embryonic stage 13, RNA in situ); 2 more
- SREBP: (first instar larval stage, in situ reporter) PMID:16753579; (second instar larval stage, in situ reporter) PMID:16753579; 1 more
- wit: (embryonic stage 17, RNA in situ) PMID:11856529; (embryonic stage 16, RNA in situ) PMID:11856529
- CG3625: (embryonic stage 14, RNA in situ); (embryonic stage 16, RNA in situ); 2 more
- ND-PDSW: (embryonic stage 14, RNA in situ); (embryonic stage 15, RNA in situ); 2 more
- Opbp: (embryonic stage 15, RNA in situ); (embryonic stage 16, RNA in situ); 2 more
- Polr2H (RNA polymerase II, I and III subunit H): (embryonic stage 13, RNA in situ); (embryonic stage 15, RNA in situ); 2 more
- CG4194: (embryonic stage 14, RNA in situ); (embryonic stage 15, RNA in situ); 2 more
- Rif1: (embryonic stage 14, RNA in situ); (embryonic stage 16, RNA in situ); 2 more
- slim: (embryonic stage 14, RNA in situ); (embryonic stage 13, RNA in situ); 2 more
- CG13102 (uncharacterized protein): (embryonic stage 15, RNA in situ); (embryonic stage 14, RNA in situ); 2 more
- His2Av: (embryonic stage 16, RNA in situ); (embryonic stage 15, RNA in situ); 2 more
- ClpP: (embryonic stage 14, RNA in situ); (embryonic stage 13, RNA in situ); 2 more
- Grx5: (embryonic stage 14, RNA in situ); (embryonic stage 13, RNA in situ); 2 more
